Organism: Mus musculus
Source: TFLink, small- and large-scale evidence (part 3 of 4)

Targets, continued:
Hnrnpdl, Sgip1, Lrrc57, Ptbp1, Ptpre, Nktr, Wdr5b, Rnf215, Cr2, St7, Asap1, Prss36, Gm13274, Gm9821, Gpr137, Cd72, Odf2l, Rapgef3, Tent4a, Rbm48, Hsd17b4, Nmbr, Zfyve21, Rnf225, Atf5,
Plcxd2, 2610021A01Rik, Kctd10, Cdc42ep4, Tceal6, Mroh5, Tmem39a, Tet1, Ephb3, Slc22a4, Csta3, Eci1, Mest, Fn3krp, Sun1, Angptl3, Cnbp, Mis12, Lyar, Yap1, Pou4f2, Cacybp, Tmem223, Gm21974, Rps5,
Acp2, Spred3, Crygd, Ngdn, Scarf1, Fam151a, Nthl1, Ttc33, L2hgdh, Phgr1, Usp37, Nol6, Dock3, Loxl3, Cdc123, Ptgs1, Mxi1, Prrc1, Ints7, Sh3d19, Psd3, Neto1, Vps52, Leprot, Zfp57,
Lnx1, Ap4b1, Emc6, Tnip2, Riox2, Fam76b, Zmiz2, Adrb1, Zfp410, Mpped1, Hr, Rnf31, Lats1, Dclk1, Gm10699, Slc18b1, Scoc, Hes2, Kif26a, Ppp2r5a, Adgre5, Akr1c19, Sulf2, Surf6, Rnd2,
Wbp1, Zfp687, Gab1, Wfdc6b, Pcca, Amigo1, Insrr, Gpc4, Wdr82, Tbx5, Slc30a1, Gimap8, Tgfa, Il22ra1, Prss47, Vamp4, Slc6a17, Dnai1, Bcl11a, Zkscan16, Plekhj1, Gm14190, Ociad1, Tigd2, Plaur,
Fam222a, Baiap2l1, Cfap70, Acap2, Rprml, Ccdc170, Kbtbd8, Gsg1l2, Disp1, Cdkn1a, Hmg20a, Dop1b, Rbpms, Spdl1, Setd2, Helt, Spata31d1e, Pex5, Ndufs5, Iqsec2, Bri3bp, Crygc, Clint1, Ripk2, Dmap1,
Nkapl, Crb3, Nup205, Slc22a16, Pot1b, Tor4a, Chd1l, Dlx4, Cmtm6, Smc4, Ddx47, Mars1, Ms4a5, Nmi, Crtc2, Gpr21, Grk4, Rnf141, Tfpt, Wbp2nl, Fmn2, D3Ertd751e, Nos1, Mogat1, Kcnt1,
Tufm, Fbrsl1, Park7, Gm266, Tas1r1, Ica1, Oas1a, Sympk, Cd244a, Cct8, Use1, Gtf3c5, Prpf8, Cd209b, Slc22a15, Dnm1, Hras, Fam161a, Rarg, Mapk1, Prdm4, Arcn1, Gucy2d, Kank1, Otop1,
Slc25a29, Gins3, Supt7l, Ntm, Ctnna1, Cep97, Cpne7, Wdr75, Pde3b, Aqp8, Pip5kl1, Tpx2, Rin2, Tshr, Cbx2, Nscme3l, Foxn1, U2af1, Spaca7, Tmtc2, Cyp4f16, Krtap31-1, Aox3, Gstt4, Tubgcp2,
Ubash3a, Cep68, Satb1, Gpbar1, Echdc1, Zmynd10, Wdr43, Tmem176a, Ankrd37, Prdx6, Cfap97, Rhbdd2, Nif3l1, Carmil1, Elovl3, Unc45a, Krt16, Mrnip, Podnl1, Ndufb5, A730018C14Rik, Med21, Eif1, Taar5, Hsp90b1,
Tmem38b, Igfbp1, Nxph1, Rida, Tmem198b, Galnt15, Nbn, Wdr26, Slu7, Igdcc3, Myo15a, Ostm1, Ckmt1, Itih5, Myl6, Slc25a51, Tinag, Paqr4, Cndp2, Cox4i2, Hdhd2, Ldhd, Prx, Lst1, Hebp1,
F10, Slc75a1, Pxdc1, Catspere2, Gm27029, Csdc2, Rptor, Dtx2, Dusp12, Foxj3, Anp32b, Cxcl1, Kdm4d, Polr1e, Etv6, Mrps15, Ccdc191, Dgcr2, Myb, Ano2, Rasgef1a, Rhd, Gprasp2, Zfp619, Zdhhc2,
Fam234a, Nars1, Slc66a1, Layn, Cnot8, Spa17, Wipi2, Rabl2, Hnrnpu, Dcun1d4, Plb1, Gpc2, Eef1akmt2, Supt6, Pdzk1ip1, Pex12, Phtf2, Gal3st1, Uba6, Csrp3, Spryd4, Tnc, Ifi30, Gcat, Tfap4,
Gm2381, Caly, Slc23a3, Ipo7, Phb2, Rfx5, Rilpl2, Tnni2, 6030469F06Rik, Otogl, Asb15, Mast1, Cycs, Ccdc106, Henmt1, Mcrs1, Pip5k1b, Arl14epl, Pierce2, Ch25h, Garin5a, Zfp280b, Ggt7, Asic2, Hdac10,
Hus1b, Ankfy1, Dock4, Snip1, Shroom1, Man1a, Krt35, Paxip1, Glyr1, Igsf9b, Ubc, Cflar, Ddx11, Zfp551, Hsd11b2, Nbl1, Ptpn23, Gm6899, Prpf38a, Acot5, Gm26602, Mtpap, Spocd1, Vwc2, Nup93,
Mms22l, Ppm1f, Chrne, Cwc22, Ndufv2, Ppp1r26, Trim75, Ppp2r5e, Cxcr4, Dhps, Arid1a, Cdh13, Acsbg1, Rspry1, Nphs2, Fhl4, Fam241a, Ddx21, Stx6, Nat8f1, Gtf2h1, Mxra7, Zfp629, Fbxl8, Hoxc10,
Tspan10, Krt6b, Cask, Slfnl1, Bglap, Cibar1, Pals2, Mical3, Dhdds, Dtx3l, Cftr, Gmppa, Zfp869, Zfp777, Ccdc171, Dnajc22, Des, Mrpl45, Ppie, Comt, Npy4r, Uspl1, Sec61a2, Prxl2a, Txlng,
Lamc3, Syt10, Fkbp9, Dynll2, Baz2b, Pinlyp, Tpmt, P4ha1, Adat3, Dph2, Rnf34, Fkbp8, Psen1, Slc6a9, Odr4, Wnk1, Penk, Ammecr1, Itgal, Ik, Tatdn2, Odad1, Agtr1b, Ndnf, Best2,
Lbr, Cux2, Lefty2, Prn, Sox17, Rsph1, Ltb4r2, Ctrc, Xrcc6, Gtf2i, Grin3a, Fgfr3, Nat9, Lgi1, Klhl29, Mapkapk5, Samd10, Cfap126, Pigt, Septin10, Cox6c, Hivep3, A930009A15Rik, Galnt14, Ccdc66,
Hmga2, Huwe1, Rtn2, Nkain4, Anapc5, H2-Q10, Bzw1, Egr4, Csnk1g3, Pdlim3, Mocs1, Gstt3, Gm15217, Adprm, Tbx15, Prdx5, Bbc3, Slc60a1, Actl7b, Fgd2, Kptn, Il23a, Tnfrsf9, Eif2ak1, Duxf4,
Trmt1, Higd1c, Isca2, Slc25a46, Pxn, Ccn6, Itprip, Ntrk1, Grin2a, Rbck1, Naa50, Mitd1, Sanbr, Cpxm1, Ube4a, Rps9, Tedc1, Rorc, Usp15, Sncb, Nppc, Tex2, Rfx2, Psma6, Mtmr12,
Ucma, Macrod1, Dpm2, Ankra2, Bmyc, Mme, Slc25a14, Uqcr10, Sox8, Mtarc1, Col24a1, Plet1, Zfp638, Pah, Gm20390, Zc3h7a, Prkag2, Fbl, Kcnd3, Dctn6, Ccdc116, Kirrel1, Nolc1, Caskin1, Acyp1,
G6pc3, Smim14, Znrf2, Zdhhc12, Fancc, Tmem131l, Mreg, Gata1, Col27a1, Atg2a, Casp2, Mcm7, Cd24a, Cdc42se2, Zmat5, Proca1, Wfs1, Zfp143, Snx14, Katnal1, Ncoa2, Plcxd1, Hunk, Baiap2, Nynrin,
Fndc7, Acp6, Zap70, D16Ertd472e, Gpatch1, D930020B18Rik, Cfap251, Lrrc4b, Zfp275, Inca1, Gjb5, Zfp553, Gm9949, Szt2, Gm5464, Mycn, Cd164l2, Zfx, Snca, Tecta, Tiprl, Hydin, Lancl2, Hnrnpd, Slc35e3,
Timeless, Bend5, Unc13d, Lias, Ttll4, Uqcc4, Zfp105, Snap23, C1ql2, Got1, Lrig1, Rrp12, Smc1a, Sack1e, Rhobtb3, Cars2, Tmem221, Tmem217, Arid5a, Scap, Cars1, Ccnd1, Tanc2, Shroom3, A530084C06Rik,
Fars2, Rhbdf2, Nedd8, Ccdc57, Bbs4, Pdlim4, Snw1, Mrpl51, Tril, Sox1, Gm7008, Cfap97d1, Nek1, Msl1, Stard7, Ubiad1, Zfp385b, Trmt10c, Gm5148, Eya2, Pum3, Cdca2, Smtnl2, Pilra, Usp38,
Mtmr2, Tenm3, Snupn, Celf5, 9130008F23Rik, Jkampl, Cd151, Bola3, Alpl, Zfp707, Whr1, Hpca, Tmem183a, Rpl8, Krt33a, Cab39, Lgals12, Mab21l4, Lrrc41, Sh3gl3, Uqcc1, Phax, Ide, Psg16, Ltbp2,
Orm1, Kpna6, Gabra2, Eeig2, Steap2, Pcdh8, Abhd11, Agfg2, Brpf3, Dnttip1, Fam219a, Gdf10, Igf2bp3, Angptl4, Eda, Prkg2, Btf3, Lrrn4cl, Ccser2, Csf2ra, Cep128, Megf9, Msantd1, Fbf1, Ahsa2,
Acacb, Bpi, Rimklb, Ltv1, Usp5, Cyp24a1, Anxa11, Paip2b, H2ac23, Arhgap19, Slc10a4, Tasor2, Lrrc4, Prdm9, Tle3, Mras, Hirip3, Rad51d, Usp51, Cd300c, Trappc6a, Plk1, Strn4, Nup188, Gmpr2,
Crip1, Laptm4a, Paf1, Eng, Abcg1, Pate1, P2ry4, Tor1aip2, Cd27, Cxcl12, Cx3cl1, Degs1l, Lasp1, Lman2, Ccng1, Cdk1, Tbx3, Ube2f, Rpl3, Cables2, E4f1, Ddit4l, Ubqln5, Rgs3, Daxx,
Runx2, Tnp1, Xdh, Zfp467, Atp8b5, Plek2, Pex1, Gabrq, Bbs12, Scmh1, Rexo5, Nrip2, Nkx2-9, Mrm3, Zfp473, Ptch1, Rtca, Calb2, Fbxo33, Tmem198, Gigyf2, Gabra4, Fimp1, Cyb561, Wfdc2,
Gcsh, Zfp266, Cenpu, Pik3r4, Klhl40, Slc29a3, Fstl1, Fa2h, Hcn3, Meox1, Fdft1, E2f3, Gm17617, Pcnx3, Ubr3, Tial1, Hmx2, Zfp51, Aoc3, Klhl17, Krcc1, Tie1, Prss34, Dsc2, Sfxn3,
Cimap2, Adamts20, Coa7, Ttyh3, Rbm25, Slit3, Rnpepl1, Nap1l5, Gclm, Actn4, Slx4ip, 4930523C07Rik, Tdrd7, Mab21l2, Smim7, Vat1l, Kcnk15, Gucd1, Wwp2, Vtcn1, Zhx3, Aldoc, Clasp1, Rrn3, Aspscr1,
Trim23, Cyp4v3, Eya3, Elmo1, Nelfb, Fam184a, Emd, Cldn24, Dleu7, Nupr1, Crot, Synm, Timm8b, Gabpa, Mfap1a, Ube2e2, Arrdc5, Trbv16, Taf1c, Mettl16, Zfand1, Nudcd3, Hyi, Mbd3, Sh3bp2,
Garre1, Ppp1r9a, Phf7, Tmem74, Dlg2, P3h4, Ube2i, Hspb8, Cep70, Surf1, Gm42669, Nup107, Creb3l3, Sarnp, Rbmxl1, Hoxb8, Il12a, Otop3, Slc25a53, Hcls1, Rpusd2, Arl6ip6, Six5, Mfsd1, Yif1a,
Alg14, Rbm24, Wdhd1, Sgsh, Coq2, H2ac4, Gar1, Srsf3, Tdrd1, Cpa1, Gnb2, Ttll10, Ism1, Zc3h12a, Nobox, Atp6v1d, Ppm1l, Fam120a, Wdr48, Zan, Tle5, Tpgs2, Cox11, Gas2l1, Armc1,
Cldn18, Zfp579, Atp13a1, Cryba2, Zxdc, Rpp25, Trim15, Otp, Polr2c, Vamp5, Hrk, Stat6, Sirt1, Cadm2, Mafg, Tmem170b, Lime1, Ctxn1, Acp5, Qser1, Dars1, Pnma3, Nqo1, Gfus, Col25a1,
Stox2, Tmem202, Prss16, Cul9, Adipor2, Gpr6, Il9r, Yrdc, Atxn2l, Kdm6b, Gm5113, Prss57, Itga7, Ahdc1, Asgr1, Iars1, Slc24a4, Ascc2, Wdr53, Cnn3, Slc2a3, Npffr1, P4ha3, Rbm38, Matr3,
Dkk2, Sema3d, Pak6, Tns2, Ulk4, Cytip, Mrps21, Tsn, Ms4a4c, Mak, Lyzl6, Nmnat2, Gsn, Dus1l, Pdrg1, Cnot4, Luzp2, Psma4, Tgfbr3l, Pemt, Sertad4, Cpped1, Gria1, Siglec5, Gm4707,
Zranb2, Padi2, Col18a1, Apba3, Arhgef16, Map3k1, Bclaf1, Drg1, Naa25, Pes1, Zfr2, Mfap3, Psd4, Tmem177, Cstad, Ube2l6, Pdcd2, Vps16, Mybpc1, Phf6, Rpia, Mx2, Trim32, Mypop, P2rx5,
Gid4, Lamp5, Hnrnpr, Rln3, Igfbp2, Sorcs2, Fundc1, Tmem89, Bpifb4, Zfp825, Yy2, Fbxo47, Tmed8, Hsf4, Recql4, Dbil5, Rpl7a, Zfp384, Oprm1, Stil, Ppp3cc, Cd300lf, Wdfy2, Abhd12, Dmxl2,
Ldb1, Cmtm3, Hgfac, Slc6a21, Tmem41b, Ern1, Zfp46, Gng12, Podn, Dsg2, Mavs, Kif13b, Ddx20, Zdhhc17, Qrfp, Arhgef2, Vma21, Sds, Zmym2, Adam11, Catip, Phlda1, Aldh2, Mog, Nr1h2,
Mecp2, Fam216a, Saal1, Pramel12, Nfat5, Cct6b, Cog1, Magi3, Bach2, Gm10384, Ubash3b, Hoxd9, Abraxas1, Auh, Uchl5, Rpl12, Msto1, Slc34a2, Samd12, Iffo1, Maml2, Haus8, Sesn1, Cfap45, Ptov1,
Actr6, Xrra1, Magoh, Trappc14, Prrt3, Mycbp, Atp5f1c, Golga5, Rpgrip1, Slc26a10, Hsd17b14, Nr2e3, Cdkl4, Krt84, Slc39a9, Gm19684, Safb, Map3k19, Srp68, Tmem144, Acbd3, Rin3, Agtpbp1, Ccr7, Ing2,
Dnah9, Cacna1a, Chek2, Rnf6, Prune1, Nub1, Zbtb24, Eps8, Txnrd1, Dxo, Pmel, Rpap3, Qrich2, Pon3, Impdh1, Pax5, Cmklr1, Gm11627, Zfhx4, Trim36, Ppp2r1b, Samd1, Hspa1l, Cfap52, Traf1,
Ace3, Opa1, Zbtb45, Hacl1, Pabpc4, Map4k2, Gata3os, Marveld1, Vwa1, Nrm, Rps19bp1, Dhx40, Lmna, Plin2, Papolb, Rassf1, Fkbp5, Dnajb4, Kcnc2, Knop1, Tas2r138, Osbpl5, Stac3, Kcnmb3, Sap30,
Ufd1, Chad, Adcy5, Exosc7, Sytl3, Xpot, Eif3f, Zranb3, Mtdh, Tmem184b, Cert1, Selenoh, Rbbp6, Rgs8, Elk3, Med24, Ccdc38, Pgm2l1, Colec12, Gabra1, Vrk1, Macrod2, Mepce, Muc5ac, Bpgm,
Krt72, Cacnb2, Stk40, Stk10, Zfp518b, Dyrk1b, Stx18, Zbtb32, Igfals, Gnai1, Rasal1, Rbm43, Hcfc1r1, Mta2, Kcnh4, Lin54, Plin3, Nxpe3, Zfp641, Frs3, Atp13a3, Myo9a, Vkorc1, Hectd2, Cep250,
Mfng, Usp40, Stx7, Gk2, Api5, Tbx21, Dnajc5g, Srp19, Rpl27a, Calhm2, Ndufb2, Pax1, Jrk, Chchd7, 1810049J17Rik, Fam186a, Abtb3, Slc27a6, Tfpi, Rab31, Ppil4, Nhlrc2, Tulp3, Ncf2, Serpina6,
Cecr2, Slc17a7, Mogs, Sp7, Otog, Tmcc1, Ints13, Mrpl2, Hpgds, Ogdhl, Lrrc45, Flot1, Ticrr, Setbp1, Loxhd1, Slc4a11, Sp9, Proser1, Nr6a1, Cacfd1, Fam3d, Ift46, Mroh3, Gjc1, Cog4,
Map2k2, Dsn1, Ccdc40, Grk3, Gys1, Eaf2, Rassf5, Cry2, Cntnap3, Yif1b, Rcor1, Grik2, Creb1, Emp3, Myl10, Dbn1, Tvp23b, Mrpl40, Pi4ka, Gas2l3, Spc25, Pde12, Nr1i3, Zfp454, Krt27,
Adcy1, Adam33, Lztfl1, Gm9978, Zfp608, Lpcat2, Syngr2, Grin2b, Sumo1, Pdia3, Mrpl20, Prmt5, Chn1, Htr2c, Apod, Ugt1a6a, Klhdc3, Psrc1, Nme3, Gucy1b1, Ccdc97, Zfp185, Zfyve27, Lmo7, Kcnk18,
Ifi44l, Cdh12, Creg1, Brsk2, Krt86, Pigp, Igsf9, Arfgap2, Aif1, Gamt, Pak2, Tax1bp1, Tent4b, Brox, Map4k1, Dcaf5, Rpa3, Adtrp, Cfap36, Emx2, Rubcn, Scyl3, Alas1, Tars1, Lif,
Rnls, Rtf1, Rmdn1, Cacna2d3, Plxnb1, Celsr3, Sdc1, Reln, Ift140, Hikeshi, Ncor2, Pou5f2, Sfrp2, Gbp4, Ccl5, Ankrd13a, Gdpd3, Btd, Spata13, 4930442H23Rik, Cys1, Bdh1, Kctd12, Klf17, Ggcx,
Tm7sf2, Plekhm3, Llph, Trpm6, Raph1, Lonrf3, Med11, Tmem63a, Ptges3, Gstk1, Sergef, Slc49a3, Zfp54, Cd300ld, Tmpo, Sectm1a, Slc44a3, Mamdc4, Pih1d2, Ppm1a, Zbtb1, Mrpl14, Cct7, Rusc1, Supt3,
Coq3, Cabcoco1, Chi3l1, Ca8, Birc2, Cenpb, Krt24, Fcer1g, Tslp, Gfm2, Pcbp4, Yeats2, Mmp10, Jazf1, Rac2, Fgf1, Hemgn, Nmt1, Pdzk1, Bcl7b, Fhod3, Abcd1, Zpbp2, Nat8f4, Smad6,
Rbbp9, Fbln2, Mfsd2a, Traf3ip3, Dennd2d, Sv2a, Gm5468, Pitpna, Secisbp2l, Enkur, Mfsd6l, Gpr152, Cdyl, Galnt1, Dnmt3l, Vipr1, Lck, Esyt2, Marveld2, Pdcl, Fignl1, Rwdd2b, Zmym3, Itgb3, Clgn,
Copb2, Prodh2, Ppp1r12c, Nek11, Asnsd1, Lax1, Srsf10, Fbxo21, Map2k4, A630076J17Rik, Rnf181, Atxn7l1, Tecpr2, Psmd9, Pdzrn4, Tmigd3, Bpifa3, Adcy7, Jak2, L3mbtl1, Lims2, Sike1, Exoc5, Shmt1, Wif1,
Slc27a5, Hsdl2, Ess2, Thg1l, Hps4, Hck, Dusp16, Sf3a3, Aldh1a3, Spry1, Plxna4, Gpr151, Dhrs3, Fam25a, Mtco2, Pitpnm3, Tusc2, Myo3a, Rfc3, Cyb5a, Tor1aip1, Mrpl49, Ric8a, Ncbp2, Zcrb1,
Scg3, Tmem47, Rtn4, Fto, Hnrnpl, Lekr1, Mylip, Nr1d2, Fmc1, Mettl13, Slc25a32, Kcns3, Dhx32, Zfp217, Or2c1, Eef1b2, Madd, Pwwp3a, Kiaa1522, Skic8, Gramd2b, Noxo1, Meis2, Numa1, Etfa,
Itgae, Arhgap44, Doc2g, Cggbp1, Treml6, Adcy2, Dnai4, Cep55, Ptpn6, Tex14, Cdon, Fkbp3, Clpx, Dnajc7, Drd3, Or4b1b, Dpt, Rela, Zc3h12b, Ppan, Rps29, Trbj2-7, Cep152, Tchp, Arhgef10,
Slc5a10, Nell1, Slx4, Dhx33, Ano5, Tmem140, Yipf1, Slit1, Mtif2, Pfn4, Nkx2-3, Ranbp17, Cep104, Prss51, Zdhhc8, Sell, Trpt1, Efhc2, CK137956, Shtn1, Ptpn5, Abca5, Psmd13, Gsap, Map3k4,
Epc1, Kcna2, Naa40, Syn2, Ikbkb, Plxdc2, Kxd1, Afap1l2, Nt5c3b, Opn1sw, Araf, Mx1, Xkr8, Mrpl34, Tbc1d5, Baz1b, Gm10135, Mapkapk2, Klhl22, Dkc1, Tbc1d16, Polr3b, Iqgap2, Ube2a, Tff2,
Ift56, Arhgap25, Adam5, Armcx2, Cald1, Prorsd1, Stambp, Nsg1, Phldb1, Oosp2, Galnt16, Mrgprf, Hoxc5, Hexim2, Tspo, Nt5m, Tpd52l1, Chat, Lamb2, Zfp664, Spaca9, Zfp944, Rbis, Krt12, BC034090,
Pus1, Pgghg, Mycl, Camkk1, Cep192, Adap1, Homer1, Hapln3, Ribc2, Zdhhc7, Mtmr11, Phlda3, Ubl7, Cd19, Tmem109, Tnf, Ywhaz, Mtfmt, Gm11110, Birc6, Nfkb2, Zbtb49, Ints11, Arid5b, Pik3r2,
Mbnl1, Nr1h4, Casp8ap2, Pou4f1, Ankrd44, Caprin1, Zfp609, Stn1, Uap1l1, Fh1, Wdr44, Cep170, Myo19, E2f2, A330017A19Rik, Snf8, Camta1, Armc6, Rmnd5a, Tmem167, Mlh1, Nudt2, Dus3l, Kcnq2, Abitram,
Fli1, H2-K1, Bbx, Psmd11, Golga3, R3hcc1, Nup85, Dnaaf19, Pabpc1l, Dnase1, Dsc3, Donson, Ccdc34, Dnajc12, Mon1a, Ppp4r1, Enpp2, Idi1, Cela1, Col6a6, Izumo1r, Agt, Crhbp, Sfxn4, Htr6,
Lrrc38, Rasgrp1, AK157302, Fads3, Grpel1, Susd6, Myt1, Htra1, Slc9a3, Abhd10, C1qtnf5, Pdlim2, Txndc15, Siah1b, Dbr1, Ssmem1, Rpl22, Zkscan6, Arhgdib, Ptprj, Col13a1, Nudc, Camkk2, Arhgef10l, Rplp0,
Cdkl3, Ell3, Dynlt2b, Serf1, Cep85, Mta1, Twf2, Zmym6, Pigx, Hilpda, Zbtb38, Spata7, Pcnp, Mecr, Pten, C730034F03Rik, Nhsl2, Cfap184, Hnrnpa3, Vit, Tk1, Anks3, Rpl5, Pex3, Gbp9,
Ssrp1, Gtf2e2, Zfp365, Helq, Ank, Focad, Coq10b, Asb8, Atf3, Srbd1, Gyg1, Tceal7, Krt32, Cop1, Ankar, Katnip, Gm14403, Nr0b2, Cxcr2, Cfap74, Heatr3, Mrfap1, Pdpk1, Rabl3, Kcnip4,
Kidins220, Pxylp1, Lhx2, Stag2, Fbxw27, Pfdn4, Upk3bl, Pim3, Zmynd15, Ppp1r15b, Pkdrej, Cyp11b1, Lrrc51, Dctn1, Mst1r, Arhgef39, Vps72, Btnl9, Rab35, Sult6b1, Tha1, S100a16, Mphosph8, Zfp989, Sun2,
Gm10644, Fstl3, Pou2f2, Cox7a1, Lancl1, Slc28a3, Lrrc3c, Septin11, Map3k5, Zfp943, Nrxn3, Akap9, Xlr3c, Prr11, Cul2, Avpr1b, Actrt3, D030025P21Rik, Med29, Myocd, Wars2, Ccnq, Fam174c, Slc35g1, Slc2a8,
Trmt6, Fbxo40, Xrn1, Stxbp5l, Stac, Tmem178b, Hmg20b, Cldn14, Slc6a5, Cdh26, Kcnmb1, Ephb6, Dll4, Rab3gap2, Cdc20b, Sppl2c, Azin2, Hoxd4, Mrps27, Gsx2, Plpp5, Fbln5, Obp2b, Cwc25, Fam107b,
Lkaaear1, Zfp111, Mlkl, Kif19a, Zfp652, Cldn10, Nipal4, Abcg3, Grsf1, Accs, Edrf1, Washc5, Scamp4, Abcg8, Oscp1, Lrrn1, Tcf25, Igsf3, Unc5b, Mfge8, L1cam, Ube3a, Pam16, Ndc1, Foxe1,
Abhd12b, H2-T25, Pcmtd2, Themis2, Gprc5a, Kifc5b, Mtfr2, Ppl, Rnf26rt, Dennd2c, Usp29, Atp2b4, Nin, Otud7a, Reps2, Josd1, Lyrm4, 1700013G24Rik, Grn, Polk, Robo1, Adck1, Mcoln2, Rab27a, Trim63,
Kdr, Gm29427, Ppp1cb, Coro2a, Rab12, Col7a1, Fbp2, Ctcfl, Pgc, Casp9, Calcoco1, Cyp8b1, Cluh, Abhd4, Ppm1m, Aars1, Lnx2, Commd8, Fras1, Sqle, Gipc2, Stxbp1, Ect2, L3mbtl3, Cltc,
Cd9, Nceh1, Bad, Mpv17, Tmem38a, Sgsm1, Trim37, Nr5a1, Slc25a39, Bin1, Vps41, Cdc16, Rassf7, Gm3336, Insig1, Aak1, Xkr4, Abcd3, Col1a2, Ireb2, Mcam, Enpep, Ncoa4, Ttc7b, Grap,
Bcl9l, Cpsf1, Cacng6, Malt1, Xbp1, Zbtb12, Mrpl58, Slc35d1, Nvl, Acbd4, Cyp4x1, Tmem201, Ehd3, Syce1l, Itpr3, Slc37a1, Fus, Zkscan3, Skic3, Srrt, Usp47, Dok5, Hyal3, Tab3, Adam17,
Rbm42, 6820408C15Rik, Fastkd3, Rab40b, Sftpc, Tcea1, Elapor1, Ube2r2, Edar, Bcl9, Atoh1, Lypd6, Akap1, Tmem128, Svs3a, Ccdc43, Dusp7, Cox8b, Msh2, Cfap69, Tmem169, Nipsnap1, Cyria, Niban2, Pola2,
B3galnt1, Pilrb1, Ercc4, Ticam1, Gm525, Krabd3, Il5, Palm3, Cxcr5, Glrb, Itgav, Rsph10b, Grm3, Iqcf3, 2010315B03Rik, Nr2f2, Ano6, Fbxo31, Aff1, Mfap3l, Setdb2, Gm10160, Tmem218, Atosb, Rheb,
Pcdh7, L3hypdh, Cox15, Sf3a2, Spag16, Odf2, Mgat4e, Dazap1, Mcat, Tek, Tnks2, Prdm6, Hcfc1, Gde1, Tulp4, Igf1, Eif4g3, Rabgap1l, Tnxb, B4galnt2, Piezo2, Nudt3, Dyrk2, Stx8, Steap4,
Tbk1, Gabrb2, Bace2, Zfp213, Spcs3, Syncrip, Kif5c, 2410002F23Rik, Pmm2, Ces2f, Nucb1, Pla2g12a, Ahcyl1, Pet117, Atg101, Zfp593, B3glct, Fam20a, Kat6b, Impdh2, Ftsj1, 2010109A12Rik, 3300002I08Rik, Evi5l, Tlr5,
Yaf2, Cgnl1, Ccdc175, Tns1, Fmnl3, Zfp566, Chadl, Tcf23, Gm17324, Arhgap27, Shpk, Bahcc1, Adora1, Klf13, Ugt1a1, Usp53, Mmp17, Faf2, Bard1, Gaa, Lhfpl7, Meis3, Fbxo43, Ndufaf5, Rnf167,
Rprd1a, Egfl8, Inha, Cdc14a, Lrrc4c, Sectm1b, Fbxo6, Nfia, Arhgap23, Nkx2-4, Bhlha9, Eea1, Cgn, Plcb4, Tlcd3b, Rragd, Klhdc8b, Gm10447, Adck2, Fbxo22, Nop2, Prkra, Kcnk3, Procr, Birc3,
Llgl1, Spag4, Tgtp1, Dcaf15, Zic4, Mettl8, Dnajc10, Immp1l, Cstf2, Adgrb3, Col8a1, Ggnbp2, Abhd14b, Lbp, Rmnd5b, Tbce, Prrc2a, Fbxo25, Bckdhb, Fkbp6, Zfp456, Msrb2, Apeh, Nptxr, Gsdme,
Chst2, Celsr1, Triqk, Bcas3, Dph7, Exoc2, Rab43, Ano3, Hoxc6, Mark1, Fchsd1, Xpo6, Pbx1, Tlr2, Gng10, Trpa1, Tmem86a, Krtap14, Mmp25, Prkca, Hspb2, Chfr, Gatm, Cyp2j13, Nedd9,
Plscr1, Gtf2a1, Rcan3, Cyp46a1, Wiz, Sarm1, Lypla1, Itpa, Nell2, Hsp90ab1, Atp11b, Nup133, Amot, Oxct2a, Rgs17, Gad1, Slc25a30, Dnajc21, Sema3f, Otos, Sec13, Cthrc1, Cul4b, Ralgapa2, Npas4,
Napepld, Trappc11, Oprd1, Smg8, Lcn5, Arhgap6, Pcdhga9, Fbxo11, Rexo4, Gcc1, Asah1, Spata2, Smarcd3, Cds2, Chpt1, Cfap20dc, Sec22c, Larp7, Ddit4, Fpgs, Phospho1, Gins4, Aven, Slc35b1, Klf5,
Slc17a8, Ssbp1, Lrch2, Snx18, Grhl3, Lgr5, St8sia3, Wnt7a, Fads1, Rab3b, Cdc6, Dlgap1, Cass4, Polr2i, Pdss2, Kdm4a, Ndufb10, Cmc2, Krtap10-4, Efna5, Tgm6, Smg7, Mettl24, Gja3, Srp72,
Ciart, Zfp385a, Ppp6r3, Grb7, Zfp688, Ccdc187, Arpc4, Pin1, Arhgap40, Nudt17, Pdzd4, Gucy1a2, Epn3, Ceacam16, Cpne8, Hif3a, Ldlr, Slc43a3, Tvp23a, Ube3d, Bysl, Aasdh, Pdf, Esr2, Litaf,
Lims1, Ccdc159, Sgce, Chchd4, Ogg1, Zdhhc9, Amigo2, Lcp1, Gja1, Lrp11, Siglecl2, Timm10, Zdhhc4, Amotl2, Stxbp2, P2ry14, Mrpl32, Nlgn2, 4931422A03Rik, Map2k5, Astn2, Mrtfb, Wdr45, Spock2, Ptges3l,
Ndfip1, Stat5b, Il4ra, Nfxl1, Cpeb2, Pear1, Spon1, Tmem141, Hyou1, Zcchc3, Lat, Tmem248, Zfp995, Spata3, Atp10a, Gask1b, Brd2, Tmem87b, Rnaseh2b, 4930408O17Rik, Nubpl, Atp1b3, Dpagt1, Ddias, Cfap65,
Rbbp5, Cbs, Rilpl1, Ctbp2, Hmgb3, Myo18b, Nek5, Nampt, Sema3c, Itpripl2, Ttf2, Zfp827, Sppl2a, 2700049A03Rik, Cited2, Ftsj3, Arrdc3, Trit1, Gosr1, Wbp11, Top3a, Zfp36l2, Ubxn1, 4933430I17Rik, Amd1,
Afg3l1, Cfap298, Stim2, Fam227a, Mtfp1, Rnf182, Ighv2-6, Tsr1, Ackr4, Rbm22, Hjurp, Stmn4, Nsl1, Nlgn1, Col12a1, A730049H05Rik, Nptn, Mks1, S100pbp, Pik3r5, Cep72, Mia3, Spsb1, Prim1, Preb,
Raver2, St3gal2, Cops6, Gscdt, Fam184b, Pitx1, Slc30a4, Ccl25, Myh8, Cep131, Mdc1, Spats2l, Thap12, Etv1, Ubfd1, Cep63, Obscn, Pole3, G3bp2, Pcnx2, Zfp91, Lhx9, Ccdc90b, Atxn7l3, Mok,
Smg6, Or9s15, Nfkbib, Arfgef3, Rcl1, Gm37240, Akt2, Amph, Mob1b, Asic1, Ctsa, Khdc3, Gpx1, Unc5a, Edc4, Trub2, Zfhx3, Chchd5, Ttc39b, Rbm33, Krt6a, Il11ra1, Eif3l, Adamts2, Fnbp1,
Trbj1-6, Tnfrsf22, Lyst, Slc30a6, Dnah7a, Map4k3, Ptger4, Plch2, Qrsl1, Tlk2, Gnai3, Fgf16, Ypel4, Naa11, Mpz, Rab1b, Epg5, Chst8, Pde4a, Agbl5, Rras2, Dtna, Zbtb42, Col8a2, Krt33b,
Rab24, Rdh5, Soat1, Dusp26, Entpd1, Srarp, Rnf19a, Bcl6, Fbxw17, Gm14137, Arl4d, Grhl1, Tmem161a, Klhl3, Mcm6, Ctsd, Pecr, Tspan18, Med9, Cfap54, Gata3, Cyp17a1, Spred1, Rab8a, Csmd1,
Sh3tc2, Wipf1, Pnldc1, Mterf4, Dut, Bmp8a, Kmt2a, Gfra1, Mcfd2, Pdxp, Mast3, Dele1, Picalm, Slc5a2, Lrfn4, Tpm3-rs7, Col1a1, Kcnj9, Pxmp4, Auts2, Cpsf2, Prps1l3, Hdac7, Tcp1, Cdc23,
Usp39, Dgcr8, Mrpl47, Grm7, Gm1123, Lmtk2, Prss27, Acap3, Kmt5b, Atad1, Slc24a5, Gfm1, Grifin, Acy3, Garin1a, Atg7, Necab1, Vps51, Gemin8, Snx31, E2f1, Znrf1, Kcng3, Slc9b1, Socs6,
Ro60, Fen1, Acsm1, Gapvd1, Foxred2, Lss, Ppm1g, Apbb3, Ndufa2, Trappc3, Prkrip1, Abcc2, Map10, H13, Ranbp3l, Hagh, Dpp10, Mt2, Kncn, Adamts13, Cdk5, Xrcc4, Zbtb37, Mageh1, Zfp3,
Isl2, Prokr1, Arid1b, Entpd6, Slc6a6, Or2ab1, Dapl1, Alpk3, Fbxl14, Rpl37, Urm1, Shisal2a, Adgrg1, Keap1, Liph, Rhoh, Tnnt3, Sntg1, Sned1, Gstt2, Ngly1, Gbx1, Zfp248, Serpine1, Kctd5,
Catsperg1, Hmcn2, Dpy19l2, Acsl1, Phb1, Rai2, Cyp27b1, Zfp952, Tmx2, Mcmdc2, Rab33b, Cops8, Ago4, Lrp3, Pcdh18, Traip, Dennd5b, Adat1, Ccer1, Adap2, C2cd4c, Sat1, Mon1b, Cebpb, Arhgap32,
Gm11042, Etnppl, Frem3, Atf1, Defb19, Chmp2b, Inpp4a, Rccd1, Dnmt1, Cyp51, Actg2, Pcnt, Cd55, Acot7, Caln1, Grtp1, Ocm, Npy, Trpc4ap, Wars1, Mysm1, Ifitm2, Smtn, Sri, Evpl,
Spata45, Tmem125, Plekha6, Dlg5, Ttc41, Slc4a5, Zfp697, Cby1, Dlk2, Gm57858, Mapk3, Ttc19, Hmgxb3, Tsr2, Grhl2, Ppwd1, Bach1, Pmf1, Strip1, Apoc3, Aip, Zfp408, Vwf, Ppat, 1700020N01Rik,
Ppfia2, Arfgap1, Kcna1, Akap17b, Clk2, Hltf, Tusc1, Tln1, Romo1, Plcg2, Pds5a, Ephb2, Ccdc184, Grk6, Tubgcp4, Hhatl, Slc2a4, Irf7, Chmp7, Pofut4, Nova1, Clhc1, Slc39a7, Zfp13, Ppp1r8,
Trmt44, Arl15, Paqr6, Klk1, Cldn19, Mrpl27, Dmrt2, Dnah10, Prlr, Repin1, 4930544L04Rik, Psma7, Efcab9, Srpx, Prim2, Camta2, Selenos, Crmp1, Gpcpd1, Fbxo48, Scaf8, Cnppd1, Tmprss3, Lct, Zfp513,
Ube2v1, Prdx3, Dnajc30, Kif20b, Copa, Cobll1, Mboat7, Tbc1d2b, Trmt11, 4933427D14Rik, Jph1, Ctsw, Tnpo3, Pgr, Ctla2b, Muc20, Acat3, Myf5, Pcdh11x, Bglap3, Frmd5, Spock1, Upb1, Pcdh9, Slc9a2,
Pdcd5, Cenpk, Txlna, Sod2, Syndig1, Pdxk, Ino80d, Sult5a1, Tcp11l1, Spata1, Tldc2, Slmap, Prpf4, Pid1, Ldah, Ckap2, Irf6, Xrcc3, Serpina3i, Msh6, Mgme1, Nalf1, H3-3a, Slco3a1, Lhx3,
Pdia6, Sbds, Nbea, Slc7a4, Zw10, Daglb, Col22a1, Tpd52, Gckr, Ptgr3, Cd81, Mrpl43, Lmod2, Cplane1, Inka2, Mydgf, Rfwd3, Chst13, Pgm2, Amt, Mtx3, Scarb2, Furin, Psmb4, Mns1,
Gm15446, Ddx46, Orc5, Trim28, Aste1, Etfrf1, Haao, Zcchc9, Krtap19-3, Zfp81, Sf1, Rps10, Camk2g, Chrna4, Ercc3, Plcl2, Stag3, Fabp5, Mki67, Tyro3, Gm9945, Bcar1, Syde1, Cct4, Scyl2,
Pacc1, Zup1, Gpr160, Sec31b, Rnf207, Mboat2, Lmx1a, Mtcl3, Irak3, Hint2, Tmem139, Tab2, Ogdh, Tbrg1, St8sia4, Stk25, Fgf9, Snap29, Utf1, Rbm39, Fastk, Parp8, Or2b11, Blvra, Pik3ca,
Srgap1, Rnf26, Atp5f1a, Hspa4l, Atp5f1e, Glul, Echdc3, Poc1b, Cnot12, Sox21, Gm21976, Cers4, Mrps11, Tac1, Gp9, Pheta1, Lhx1, Pabpn1, Prr14, Lhb, Nfatc2, Rsl1d1, Ptpn12, E2f6, Pcdha1,
Ebag9, Mfn1, Rad18, Ripply1, Rbm34, Pcyox1, Paqr3, Tle6, Sucla2, Syne1, Paxbp1, Lypd1, Dis3l, Wipf3, Guca1a, Zfand3, Elavl1, Mrpl55, Ttk, Noc4l, Rab5a, Podxl, Fryl, Gfap, Cope,
Wnt3, Zfp316, Gabrd, Sgk2, Pttg1ip, Pla2g4e, Scaf1, Zc3h12d, Pax4, Drap1, Tsacc, Pex6, Prdx1, Islr2, Tbc1d13, Pla2g4f, Zcchc2, Ubr7, Ttpa, Acap1, Adar, Slit2, Slc16a11, Pdzd11, Kank4,
Brca2, Gm28778, Pramel51, Adamtsl1, Pibf1, Pnmt, St6galnac1, 4930555F03Rik, Cand2, Lgals8, Zmynd11, Btg2, Tspan14, Nemp2, Dynlt4, Tmem265, Prpf31, Or55b10, Prox1, Tmem68, Ganc, Insl6, Renbp, Tunar, Zfp35,
Spire2, Cables1, Mllt11, Ikbke, Dab2ip, Tmem178, Lypd2, Nemf, Atp6v1b1, St8sia5, Apoc1, Syngap1, Cenpv, Dux, Rab4a, Phrf1, Tbc1d2, Tdrd12, Arrb2, Ppp1r12a, H3c1, Invs, Ceacam20, Tap2, Pacrg,
Rb1, Dido1, Midn, Med31, Syngr4, Arhgef1, Rbm14, Lyz1, Slc22a14, Gab2, Zfp92, Mosmo, F2rl1, Ankrd6, Rev1, Scin, Nrde2, Tram2, Slc45a1, Chchd6, Tomm70a, Polr2m, Smarce1, Men1, Slc5a11,
Spry2, Phf23, Ccdc68, Bcl2l15, Slc5a8, Cln8, Dnm3, Ube4b, Tnpo1, Ly6l, Nudt6, Cdk8, Cutal, Trp53rkb, Klhl12, Cimip5, Afap1l1, Fshr, Alx1, Cpsf4, Slc6a13, Utp14b, Zfp444, Nme4, Sema5a,
Spem1, Mcm8, Gpr155, Mtnr1a, Pard6a, Fkbp10, Sf3b2, Usp11, Tsc1, Fbxo24, Arap2, Med16, Ltf, Paqr7, Cnot6, Srsf6, Mrpl39, Prr5l, Zfp768, Zfand4, Mkrn1, Socs3, Gadl1, Mynn, Efna1,
Sec11c, Bag2, Mrgbp, Mab21l1, Nr3c2, Rps27l, Adamts19, Gm10842, Ccnl1, Pdp2, Exd1, Gm11214, Rbp2, Dnajc5, Tmc6, Tcf4, Cntn2, Ccdc61, Eed, Aifm2, 2810408A11Rik, Sigirr, Hibch, Hkdc1, Ccdc148,
Clcn6, Adprs, Ppp1r2, Rnf186, Stim1, Nipa2, Tmem230, Il10, Prkar1b, Nudt5, Usp9x, Anpep, Eno1, Ccdc86, Aff4, Coa6, Ropn1, Klk14, Cspg4, Gdf2, Sh2d3c, Ms4a13, Arsa, Mthfsd, Usf2,
Epha5, Lrwd1, Atp5pf, Suz12, Wdr38, Lmnb2, Grwd1, Dppa5a, Ttc4, Wdr5, Nr2c2ap, Ift57, Nrp2, Rps19, Coro1a, Ccser1, Atp8b2, Klc4, Pkn1, Bmal1, Pex11a, Xpnpep3, Idnk, Adipor1, Ndst1,
6430550D23Rik, Apoc2, Lama1, Tsc2, Rpl26, Fndc4, Obox6, Rora, Rhbdl2, C1ql1, Ing4, Zmat1, Lin7a, Slc2a6, Itpripl1, 4930503L19Rik, Zfp423, F7, Lrtm2, Zkscan17, Pnpla5, Osm, Cilp2, Mrps5, Ptdss2,
Fgf5, Ralgps1, Itga5, Tbl3, Fam110c, Osbpl7, Six6, Bdnf, Slc25a26, Cybc1, Zscan12, Ankrd39, Pgm3, Abcc5, Taf9, Bclaf3, Memo1, Rarres1, Nt5c1a, Stk32c, Vmp1, Filip1, Espl1, Ubxn10, Klf10,
Otof, Rgl1, Pdk2, Leng8, Rab10, Fam209, Tmem132d, Acat2, Lonp1, R3hdm4, Serpinb8, Atn1, Cxadr, Wdr31, Slc25a18, Rangrf, Tmod4, Faiml, Rapsn, Zc3h12c, Knstrn, Zswim2, Flt3l, Zfp420, Igflr1,
Hmbox1, Hyls1, Eif5a2, Nol7, Fcgr2b, Crb2, Adam32, Spdef, Padi3, Nrbf2, Grm1, Asf1a, Wipi1, Klhl25, Alox8, Yes1, Arhgap42, Rpl29, Pnoc, Abca12, Patl2, Irx5, Ldlrad4, Calr, Btbd16,
Tmem45b, Ttc32, Mrpl30, Aurkaip1, Mmel1, Xrcc1, Scfd1, Gm20604, Chmp3, Polr1c, Ankrd24, Matn1, Toe1, Usp27x, Agap3, Nudcd2, Ftmt, Capstert, Pold2, Gja4, Erbb3, Lyplal1, Tmem130, Tmem239, Sspo,
Ren1, Stat5a, Tardbp, Sack1d, Mrc2, Sh3bgr, Rragc, Stpg1, Dcph1, Chst9, Ica1l, Smim33, Adamts8, Cdiptos, Inpp5f, Ghrhr, Gjb2, Mrto4, Vill, Golm1, Hvcn1, Tars2, Scn9a, Get4, Dnajc4,
Grin3b, Pdcd2l, Ebf3, Dclk2, Zfp763, Kmt2e, Entr1, Aimp2, Cyp27a1, Leng1, Dram1, Jam2, Tctn1, Kdm5c, Tmem138, Cdcp1, Kif15, Bfar, Gm29394, Gpr179, Septin2, B230104I21Rik, Zfp790, Med22, Ccdc190

Transcription factor: Tp63
